Organism: Mus musculus
Source: Gene Ontology annotations
Aspect: biological process
Evidence codes: IBA biological aspect of ancestor; IDA direct assay; IEA electronic annotation; ISO sequence orthology

Genes annotated directly (2):
- Slc15a4 (solute carrier family 15, member 4): involved in, IBA; ISO
- Slc38a3 (solute carrier family 38, member 3): acts upstream of or within, IDA PMID:10716701 | involved in, IBA; ISO; IEA

GO term: histidine transport
The directed movement of histidine, 2-amino-3-(1H-imidazol-4-yl)propanoic acid, into, out of or within a cell, or between cells, by means of some agent such as a transporter or pore.
Identifier: GO:0015817
Parent terms: is a basic amino acid transport
